# PDGFRA (platelet derived growth factor receptor alpha)

Organism: Homo sapiens
Source: KEA3, Cheng.PPI library
Content: binding partners compiled by Cheng and colleagues

Interacting proteins (30):
CAV1, CBL, CRK, CRKL, GRB14, GRB2, ITGAV, ITGB3, JAK1, KIT, NHERF1, PDGFA, PDGFB, PDGFC, PDGFRB, PIK3R1, PLCG1, PTEN, PTPN11, SALL1, SHB, SNX2, SNX4, SNX6, STAT1,
STAT3, STAT5A, STAT5B, TGFBR2, ULBP2
